BPTF (bromodomain PHD finger transcription factor)
Homo sapiens, ChEA3 tissue library, fibroblast

Content: genes co-expressed with the factor in samples of this tissue

Co-expressed genes (300):
PRRC2C, JMJD1C, ALMS1, TET1, POU2F1, EP300, NASP, NSD1, TRIM24, WNK3, MYSM1, ESRP1, SETD5, L1TD1, JARID2, SMARCC1, STRBP, SYNE2, FNBP1L, GABRB3, GRK3, CHD7, NANOG, KMT2A, ZNF532,
RBM25, LIN28B, PRR14L, TRIM71, BRWD3, FAM169A, NR6A1, MBTD1, PRKX, TICRR, PHLPP1, ANKRD17, USP9X, IGF2BP1, CECR2, USP44, CRIPTO, PREX2, VWDE, LRBA, ATF7IP, PNN, TCERG1, AFDN, KIF21A,
ADD2, VASH2, POGZ, ADGRV1, ATCAY, TERF1, FGFR2, RFX7, ANKRD18CP, PSIP1, CCND2, ZNF462, MYO5C, NKAIN1, QSER1, MLLT10, MDN1, TJP1, CXADR, FHDC1, PLEKHG4B, SALL4, PROM1, ACVR2B, CCDC88A,
FZD3, BOD1L1, DGKK, RP11-255H23.2, PHF21B, RBM47, PCDH11X, LIN28A, TEX15, GRID2, CBL, PHC1, ARHGAP8, KDM6A, HOMER1, CHD6, P2RY1, CGNL1, CRIP3, DUSP16, TTC9, HLA-DPB2, SALL2, GRIP1, PLCH1,
FXR1, PAICS, CAMKV, ARFGEF3, LCK, CNOT1, PTBP3, AASS, MYCN, JPH1, SORL1, SRRM1, MAL2, GABRP, KNOP1, NPIPB4, PLEKHH1, ACACA, IQGAP2, ARID3B, CCDC88C, RESF1, F11R, NUCLEOLIN, RYR2,
MED14, SYT6, PAK1, EPB41, KIF21B, UBR5, ANAPC1, TNRC6A, SEPHS1, CHD8, IGF2BP3, ZNF850, EIF4EBP2, ADAM22, PHF3, GCNT2, POLR3G, AFF1, MYEF2, SEMA6A, RP11-520B13.8, SLC7A3, UBN2, INPP5F, PROKR1,
ZFP42, LRRN1, KDM1A, IL17RD, SACK1F, LRIG2, SYT2, RIF1, ARFGEF1, SMG1, ZNF525, ADCY2, RP5-862P8.2, ZNF121, AIF1, RBM26, ESRP2, NLN, TMEM132B, RAB11FIP4, AIF1L, TDRP, KDF1, SEPTIN3, CBX5,
BEND4, FHIP1A, PIF1, CDK12, PIK3C2A, N4BP2, SLTM, MAP3K9, VRTN, MTRNR2L1, HOOK1, LRP8, JADE1, KDM5B, NELL2, ZNF43, ELAVL2, KLHL23, TC2N, CALN1, TSSC2, U2SURP, NLK, TNIK, ZNF423,
RIMS2, SMG1P1, SBK1, COBL, LARS1, FUBP1, SCG3, TESMIN, PTPRZ1, CEP350, SINHCAF, PDE7A, MAP7, RABGAP1L, DICER1, VN1R51P, B3GALT5, RBBP6, ZNF195, IGDCC3, KLKB1, TOX3, CALB1, PPM1E, AK4,
SIN3A, MED12L, SOX13, DDX17, ZC3H13, FREM2, DDX18, TCEAL2, PPM1B, CACNA1B, RCC2, PHF14, PROSER1, FGFBP3, C13orf42, ZNF134, CHML, SLFN13, PATJ, TUNAR, VANGL2, HTR7, GNG4, LRRC8B, GLDC,
CCM2L, CCDC141, HNRNPU, SEMA4D, EPCAM, SMARCA5, FGF19, PRKCQ, ITSN1, GABRQ, PHIP, HUWE1, LARP1, KIF2A, IWS1, PAWR, CHST4, FAR2P2, NLGN4X, TAOK1, ZNF609, ITPR2, MEX3A, HSD11B2, GGA2,
SPRY4, ZMYM2, ANKHD1, TUT4, ARID1A, HCN4, TPR, PPM1H, UTRN, NLRP2, PRDM14, ZNF93, ZNF587, PIM2, FOXN3, MACF1, DCP2, TRIM33, HELZ, FLVCR1, RBM12, NUFIP2, EPHX3, CD24, ZNF551
